GO term: positive regulation of extrinsic apoptotic signaling pathway
Species: Rattus norvegicus
Database: Gene Ontology annotations
Description: Any process that activates or increases the frequency, rate or extent of extrinsic apoptotic signaling pathway.
Identifier: GO:2001238
Synonyms: positive regulation of extrinsic apoptotic signalling pathway
Parent terms: is a positive regulation of apoptotic signaling pathway; is a regulation of extrinsic apoptotic signaling pathway
Regulates: positively regulates extrinsic apoptotic signaling pathway
Child terms with annotated genes: positive regulation of extrinsic apoptotic signaling pathway via death domain receptors (14); positive regulation of extrinsic apoptotic signaling pathway in absence of ligand (15)
Aspect: biological process
Evidence codes: IBA biological aspect of ancestor; IDA direct assay; IEA electronic annotation; IMP mutant phenotype; ISO sequence orthology; ISS sequence or structural similarity

Genes annotated directly (13):
- Bcl10 (BCL10, immune signaling adaptor): acts upstream of or within, ISO | involved in, ISS; IBA; IEA; ISO
- Bcl2l14 (Bcl2-like 14): involved in, IBA; ISO
- Bid (BH3 interacting domain death agonist): involved in, IBA; ISO
- Fadd (Fas associated via death domain): acts upstream of or within, ISO | involved in, IEA; ISO
- G0s2 (G0/G1switch 2): involved in, ISS; IBA; ISO
- Gper1 (G protein-coupled estrogen receptor 1): involved in, IDA PMID:23907461
- Hyal2 (hyaluronidase 2): acts upstream of or within, ISO | involved in, ISO
- Ppp2ca (protein phosphatase 2 catalytic subunit alpha): involved in, IMP PMID:18322138
- Ripk1 (receptor interacting serine/threonine kinase 1): acts upstream of or within, ISO | involved in, IEA; ISO
- Tnf (tumor necrosis factor): involved in, IMP PMID:12131680; IBA
- Tnfrsf12a (TNF receptor superfamily member 12A): involved in, IBA; ISO
- Tnfsf10 (TNF superfamily member 10): acts upstream of or within, ISO | involved in, IEA; ISO
- Wdr35 (WD repeat domain 35): involved in, IMP PMID:20193664

Genes annotated directly: involved in, IEA; ISO (7):
Dedd2, Pak2, Pml, Pycard, Tlr6, Tnfsf12, Traf2

Genes annotated directly: involved in, ISO (9):
- Agt (angiotensinogen)
- Agtr2 (angiotensin II receptor, type 2)
- App (amyloid beta precursor protein)
- Cav1 (caveolin 1)
- Cyld (CYLD lysine 63 deubiquitinase)
- Itm2c (integral membrane protein 2C)
- Ltbr (lymphotoxin beta receptor)
- Tlr4 (toll-like receptor 4)
- Wwox (WW domain-containing oxidoreductase)

Genes annotated directly: acts upstream of or within, ISO (7):
- Siglec1 (sialic acid binding Ig like lectin 1)
- Casp8 (caspase 8)
- Rbck1 (RANBP2-type and C3HC4-type zinc finger containing 1)
- Ptprc (protein tyrosine phosphatase, receptor type, C)
- Pdia3 (protein disulfide isomerase family A, member 3)
- Runx3 (RUNX family transcription factor 3)
- Sfrp1 (secreted frizzled-related protein 1)

Genes annotated directly: involved in, IBA (6):
- Tnfsf15 (TNF superfamily member 15)
- Cd40lg (CD40 ligand)
- Faslg (Fas ligand)
- Tnfsf11 (TNF superfamily member 11)
- Lta (lymphotoxin alpha)
- Tnfsf14 (TNF superfamily member 14)

Further genes annotated to more specific terms (27):
- Atf3 (activating transcription factor 3)
- Bax (BCL2 associated X, apoptosis regulator)
- Bmpr1b (bone morphogenetic protein receptor type 1B)
- Ctnna1 (catenin alpha 1)
- Dapk3 (death-associated protein kinase 3)
- Faf1 (Fas associated factor 1)
- Htra2 (HtrA serine peptidase 2)
- Inhba (inhibin subunit beta A)
- Jak3 (Janus kinase 3)
- Mal (mal, T-cell differentiation protein)
- Nf1 (neurofibromin 1)
- Pea15 (proliferation and apoptosis adaptor protein 15)
- Pmaip1 (phorbol-12-myristate-13-acetate-induced protein 1)
- Ppp1ca (protein phosphatase 1 catalytic subunit alpha)
- Ppp2r1a (protein phosphatase 2 scaffold subunit A alpha)
- Ppp2r1b (protein phosphatase 2 scaffold subunit A beta)
- Psen2 (presenilin 2)
- Ret (ret proto-oncogene)
- Skil (SKI-like proto-oncogene)
- Srpx (sushi-repeat-containing protein, X-linked)
- Stk3 (serine/threonine kinase 3)
- Stk4 (serine/threonine kinase 4)
- Tgfb2 (transforming growth factor, beta 2)
- Thbs1 (thrombospondin 1)
- Trps1 (transcriptional repressor GATA binding 1)
- Unc5b (unc-5 netrin receptor B)
- Zswim2 (zinc finger, SWIM-type containing 2)
